negative regulation of cytosolic calcium ion concentration (GO:0051481)
Mus musculus, miEAA, GO Annotations indirect mature

microRNAs (105):
- mmu-miR-3074-5p
- mmu-miR-410-3p
- mmu-miR-292a-5p
- mmu-miR-343
- mmu-miR-466i-3p
- mmu-miR-3071-5p
- mmu-miR-301b-3p
- mmu-miR-883b-5p
- mmu-miR-291a-3p
- mmu-miR-362-3p
- mmu-miR-339-3p
- mmu-miR-1896
- mmu-miR-24-3p
- mmu-miR-686
- mmu-miR-882
- mmu-miR-27a-3p
- mmu-miR-669f-3p
- mmu-miR-3470a
- mmu-miR-466d-3p
- mmu-miR-223-3p
- mmu-miR-669m-3p
- mmu-miR-669p-5p
- mmu-miR-466b-3p
- mmu-miR-329-3p
- mmu-miR-1934-5p
- mmu-miR-2136
- mmu-miR-5125
- mmu-miR-3087-3p
- mmu-miR-669l-5p
- mmu-miR-466n-3p
- mmu-miR-129-2-3p
- mmu-miR-344d-3p
- mmu-miR-1199-5p
- mmu-miR-136-5p
- mmu-miR-669a-5p
- mmu-miR-875-3p
- mmu-miR-105
- mmu-miR-23b-3p
- mmu-miR-3473a
- mmu-miR-302d-3p
- mmu-miR-1942
- mmu-miR-23b-5p
- mmu-miR-3085-3p
- mmu-miR-5127
- mmu-miR-466f-3p
- mmu-miR-9-5p
- mmu-miR-883a-3p
- mmu-miR-290a-5p
- mmu-miR-684
- mmu-miR-124-3p
- mmu-miR-466d-5p
- mmu-miR-142a-3p
- mmu-miR-297b-3p
- mmu-miR-340-5p
- mmu-miR-674-5p
- mmu-miR-466a-3p
- mmu-miR-26a-5p
- mmu-miR-466c-3p
- mmu-miR-302a-3p
- mmu-miR-466l-5p
- mmu-miR-140-5p
- mmu-miR-27b-3p
- mmu-miR-188-5p
- mmu-miR-384-3p
- mmu-miR-295-3p
- mmu-miR-3064-5p
- mmu-miR-1264-3p
- mmu-miR-466p-3p
- mmu-miR-302b-3p
- mmu-miR-425-5p
- mmu-miR-5104
- mmu-miR-3473d
- mmu-miR-466k
- mmu-miR-878-5p
- mmu-miR-17-5p
- mmu-miR-344e-3p
- mmu-miR-694
- mmu-miR-466e-3p
- mmu-miR-294-3p
- mmu-miR-1192
- mmu-miR-883b-3p
- mmu-miR-5121
- mmu-miR-7b-5p
- mmu-miR-324-3p
- mmu-miR-764-5p
- mmu-miR-129-1-3p
- mmu-miR-130a-3p
- mmu-miR-3072-3p
- mmu-miR-185-5p
- mmu-miR-3967
- mmu-miR-495-3p
- mmu-miR-3065-5p
- mmu-let-7d-5p
- mmu-miR-712-5p
- mmu-miR-218-5p
- mmu-miR-149-5p
- mmu-miR-1943-5p
- mmu-miR-466i-5p
- mmu-miR-3110-5p
- mmu-miR-467g
- mmu-miR-669f-5p
- mmu-miR-691
- mmu-miR-150-5p
- mmu-miR-19b-3p
- mmu-miR-541-5p
